MP_ABNORMAL_SPINAL_CORD_INTERNEURON_MORPHOLOGY
Mus musculus, MSigDB 2026.2.Mm, Mammalian Phenotype Ontology

any structural anomaly of neurons that exclusively interact with other neurons in the spinal cord

Exact source: MP:0004100

Members (28):
- Dbx1 (developing brain homeobox 1)
- Draxin (dorsal inhibitory axon guidance protein)
- Hhat (hedgehog acyltransferase)
- Shh (sonic hedgehog signaling molecule)
- Pax6 (paired box 6)
- Vsx2 (visual system homeobox 2)
- Pak4 (p21 (RAC1) activated kinase 4)
- Ascl1 (achaete-scute family bHLH transcription factor 1)
- Lbx1 (ladybird homeobox 1)
- Vit (vitrin)
- Evx1 (even-skipped homeobox 1)
- Tlx3 (T cell leukemia, homeobox 3)
- Rnf220 (ring finger protein 220)
- Fuz (fuzzy planar cell polarity protein)
- Nkx6-1 (NK6 homeobox 1)
- Dmrt3 (doublesex and mab-3 related transcription factor 3)
- Olig2 (oligodendrocyte transcription factor 2)
- Neurog2 (neurogenin 2)
- Intu (inturned planar cell polarity protein)
- Tk2 (thymidine kinase 2, mitochondrial)
- Isl1 (ISL1 transcription factor, LIM/homeodomain)
- Ift122 (intraflagellar transport 122)
- Gdf7 (growth differentiation factor 7)
- Mbd4 (methyl-CpG binding domain protein 4)
- Cux2 (cut-like homeobox 2)
- Gli2 (GLI-Kruppel family member GLI2)
- Chn1 (chimerin 1)
- Zc4h2 (zinc finger, C4H2 domain containing)
